GO term: negative regulation of endopeptidase activity
Species: Rattus norvegicus
Database: Gene Ontology annotations
Description: Any process that decreases the frequency, rate or extent of endopeptidase activity, the endohydrolysis of peptide bonds within proteins.
Identifier: GO:0010951
Parent terms: is a negative regulation of peptidase activity; is a regulation of endopeptidase activity
Aspect: biological process
Evidence codes: ISS sequence or structural similarity

Genes annotated directly (2):
- Timp1 (TIMP metallopeptidase inhibitor 1): involved in, ISS
- Fetub (fetuin B): involved in, ISS
